Organism: Homo sapiens
Source: ChEA3 tissue library, colon
Content: genes co-expressed with the factor in samples of this tissue

Co-expressed genes (300):
MGP, MEIS1, CHRDL1, CEBPD, PDK4, PDZRN3, SPARCL1, LIFR, ANGPTL1, GUCY1B1, SETBP1, FKBP5, SORBS1, STON1, FBXO32, SCN7A, PPP1R12B, RNF150, CNR1, GASK1A, TNS1, MAMDC2, ZBTB16, ADCY5, LMO3,
SVIL, RBPMS, HAND2, ITGA9, MAB21L2, PRUNE2, ADH1B, OLFML2A, RERG, PGM5, KANK2, KCNMA1, ATP1A2, TGFBR3, SLMAP, ITPR1, HLF, MSRB3, COL14A1, TACC1, RHOB, ATP2B4, STARD13, ITGA7, CDH19,
ZCCHC24, FERMT2, MYLK, PRELP, DIXDC1, PTPRM, PLN, BNC2, ABCA1, CACNA1C, PELI2, PALLD, ANK2, TACR2, DIP2C, TNXB, HDAC4, LRIG1, ACACB, REEP1, GPRASP1, JPH2, PDZRN4, NIBAN1, DDR2,
CACNA2D1, PTGIS, TMEM100, DUSP1, FAT4, GUCY1A1, IRAG1, HSPB8, TSC22D3, MEF2A, LRCH2, LPP, FILIP1, CILP, ACTA2, LDB3, PBX1, CASQ2, ZEB1, EPHA7, DSTN, HIPK3, GPX3, NT5DC3, AKT3,
SLIT2, COL6A2, ARHGEF17, HSPB7, ITGA1, F13A1, PDGFRA, ARHGAP6, CSRP1, ITPKB, SH3BGRL, FYCO1, CRTAP, DCN, AGTR1, CRY2, YPEL5, PTGER3, DMD, COL24A1, RASL12, ANTXR2, ASB5, PNRC1, PPP1R12A,
SLIT3, SYNM, PEG3, SMYD1, ZFAND5, TBC1D1, CPED1, ANGPTL2, KIAA0408, MYOCD, CPXM2, LMOD1, JCAD, CACNA1H, SYNPO2, TNC, PRDM6, METTL24, PCMTD1, RNF180, NECAB1, TNS2, ADAM33, GLUL, PARVA,
GSN, APOLD1, PDLIM3, RGS5, AMOTL1, PRIMA1, PER1, MDFIC, FOXP2, PTCHD1, ACTG2, ABL1, ZNF25, PHF10, PRICKLE2, TMTC2, ROR2, SOCS3, TENT5B, DPYSL3, NPTX1, MICU3, TLN1, TAGLN, FNBP1,
FHL1, ARHGEF37, KCNN3, SMTN, CITED2, SESN1, CXCL12, CCDC50, NFATC4, ITIH5, FHL5, ASPN, TMEM200B, TCIM, C11orf96, WWTR1, GAS1, KLF11, RPL39P29, AC013461.1, PIK3R1, AEBP1, SORBS2, CD163, AOC3,
COL21A1, IGF1R, PIRT, KCNA5, SAMD4A, GADD45B, CFL2, RSPO2, RORA, FOS, SLC8A1, SMPX, RHOQ, ADHFE1, KLHDC2, PDE5A, MATN2, MTND4LP9, WDR86, AQP1, RAB23, EPS15, STARD9, TMEM252, SPEG,
C1QTNF7, ADCYAP1R1, CRYBG3, DEPP1, NOTCH4, PRKG1, FOXO1, MPDZ, FOSL2, CAB39L, ZDHHC17, THBD, RYR2, CHL1, C1S, ARHGAP10, CAMK2G, LAMA2, JMY, DPP6, CCBE1, NFIL3, CNN1, EPHA6, LONRF2,
HCFC2, HSPB6, NFIA, A2M, DCHS1, FOXO3, RNF38, RIN2, PNCK, TMOD1, ZNF248, IP6K3, KIF13A, DPYD, KLHDC8B, SH3BGR, HLX, DENND6A, NCOA1, NPR1, CORO6, MYH11, JAZF1, AC138969.4, POPDC1,
FOXN3, TMEM35A, SCARA5, BTG1, PIK3CA, ZBTB47, NCAM2, PCDHB15, ELOBP3, CYP4A44P, CDON, PBX3, EGR1, RSPO3, BTC, PLCL1, MBNL1, TMT1A, FNDC1, JUNB, BEX4, LIMS2, SFRP2, RP11-143N13.4, SESTD1

Transcription factor: KLF9 (KLF transcription factor 9)
